# HOXD11 (homeobox D11)

Organism: Homo sapiens
Source: ChIP-Atlas target genes
Method: ChIP-seq peaks within 1 kb of the transcription start site, averaged over public experiments; at most 1,000 genes are listed

Genes ranked by mean peak score (10):
- RGPD2 (RANBP2 like and GRIP domain containing 2)
- RGPD1 (RANBP2 like and GRIP domain containing 1)
- MTRNR2L8 (MT-RNR2 like 8 (pseudogene))
- MTRNR2L9 (MT-RNR2 like 9 (pseudogene))
- MTRNR2L10 (MT-RNR2 like 10 (pseudogene))
- MTRNR2L6 (MT-RNR2 like 6 (pseudogene))
- MTRNR2L2 (MT-RNR2 like 2 (pseudogene))
- MTRNR2L1 (MT-RNR2 like 1 (pseudogene))
- CYP4F11 (cytochrome P450 family 4 subfamily F member 11)
- HOXD10 (homeobox D10)
